Organism: Rattus norvegicus
Source: Gene Ontology annotations
Aspect: molecular function
Evidence codes: IBA biological aspect of ancestor; IEA electronic annotation; ISO sequence orthology

Genes annotated directly (8):
- Atp6v1a (ATPase H+ transporting V1 subunit A): contributes to, ISO | enables, IEA; ISO
- Atp6v0d1 (ATPase H+ transporting V0 subunit D1): contributes to, ISO | enables, IEA
- Atp5f1b (ATP synthase F1 subunit beta): enables, ISO
- Atp6v0e2 (ATPase, H+ transporting V0 subunit e2): contributes to, IBA | enables, IEA; ISO
- Atp6v1g2 (ATPase H+ transporting V1 subunit G2): enables, IEA; ISO
- Atp6v0e1 (ATPase H+ transporting V0 subunit e1): contributes to, IBA | enables, IEA; ISO
- Atp6v1g3 (ATPase H+ transporting V1 subunit G3): enables, IEA; ISO
- Atp6v1g1 (ATPase H+ transporting V1 subunit G1): enables, IEA; ISO

Genes annotated directly: contributes to, IBA | enables, IEA (4):
Atp6v0a1, Atp6v0a4, Atp6v0d2, Tcirg1

Genes annotated directly: enables, IEA (10):
- Ang (angiogenin)
- Atp6v0a2 (ATPase H+ transporting V0 subunit a2)
- Atp6v0b (ATPase H+ transporting V0 subunit B)
- Atp6v0c (ATPase H+ transporting V0 subunit C)
- Atp6v1b1 (ATPase H+ transporting V1 subunit B1)
- Atp6v1b2 (ATPase H+ transporting V1 subunit B2)
- Atp6v1d (ATPase H+ transporting V1 subunit D)
- Atp6v1f (ATPase H+ transporting V1 subunit F)
- Atp6v1h (ATPase H+ transporting V1 subunit H)
- ENSRNOG00000065235

Genes annotated directly: enables, IEA; IBA; ISO (4):
Atp6v1c1 Atp6v1c2 Atp6v1e1 Atp6v1e2

GO term: proton-transporting ATPase activity, rotational mechanism
Enables the transfer of protons from one side of a membrane to the other by a rotational mechanism according to the reaction: ATP + H2O + 4 H+(in) => ADP + phosphate + 5 H+(out).
Identifier: GO:0046961
Synonyms: hydrogen ion transporting ATPase activity, rotational mechanism
Parent terms: is a proton transmembrane transporter activity; is a ATPase-coupled monoatomic cation transmembrane transporter activity; is a ATPase activity, coupled to transmembrane movement of ions, rotational mechanism
